# ZNF474 human tf ARCHS4 coexpression

Organism: Homo sapiens
Source: Enrichr library ARCHS4 TFs Coexp
Set type: genes whose expression correlates most with the named gene across public RNA-seq samples
Resource: http://amp.pharm.mssm.edu/archs4

Genes (299):
DNALI1, ALOX15, SPAG17, AK6P1, CDS1, KIF27, DNAJA4, MUC4, DNAJB13, TRPV4, MTND6P5, CFAP100, DCDC2B, CCDC33, DNAI3, CRACDL, CDHR3, CFAP65, AQP5, MARCHF10, BBOF1, KIF19, CFAP99, IFT172, CYP2B7P,
FAM216B, OSBPL2, SCGB1A1, RP11-432M8.5, CCDC89, CFAP43, AKAP3, CCDC78, FAM187A, CYP2F1, CFAP53, DNAI1, ECT2L, MSMO1, CCDC146, CHST9, TTC29, CIMIP2B, OR7E14P, CELSR1, SLC44A4, ADH7, RP13-638C3.6, SLPI, DENND6B,
LOC102723475, CFAP46, DNAH7, PRR29, WDR38, IQCH, ZBBX, TSPAN1, DNAH1, ENKUR, TMEM231, RAB36, TJP3, ZDHHC1, CXCL17, CIBAR2, TMEM247, RSPH10B2, NPIPB7, DRC7, NSUN7, ZNF737, MTND2P2, CCDC39, CCDC190,
ATP2C2, RP11-12A20.6, TEKT1, AQP4, ODAD3, RP11-467J12.4, CFAP126, DNAH11, CFAP157, CATSPERD, CR392000.1, DNAI4, RP11-244N20.7, MAP3K19, PACRG, ABCA13, NEK10, SPEF1, SPAG8, PPIL6, MS4A8, EDNRB, NWD1, SPATA18, ZMYND10,
SPAG16, MTCO2P27, TTC12, MUC15, ANKRD66, SCGB3A1, DRC9, GTSF1L, C11orf16, C7orf57, LRGUK, ST6GALNAC2, CROCC, DNAH2, CCDC60, SAXO2, ANKFN1, NPHP1, LRRC71, LRRC18, CFAP221, TEKT2, CAPN9, RSPH1, PHYHIPL,
C6orf118, EFHB, FAAP20, SPAG6, SPATS1, KCNRG, IGKV1OR-2, ECRG4, CDHR4, LRRC43, CC2D2A, CIMIP1, FHAD1, ERVV-1, PIH1D2, DRC2, DLEC1, ALDH3A1, CFAP45, MUC5AC, LRRC10B, DNAAF8, CIB1, CFAP73, CFAP144,
TEKT4, DNAH10, AK8, CLXN, DNAI7, AGBL2, DRC10, CNGA4, BNIP3P10, CD164L2, RSPH9, PIERCE1, CCDC180, DNAH12, CAPSL, SNTN, DNAAF3, AK7, PLEKHG7, CFAP206, CACYBPP1, RSPH10B, CIMAP1B, ODAD4, TSPAN3,
LDLRAD1, STOML3, DNAH5, ODAD2, VWA3B, LRRC46, CDO1, DYDC2, OMG, DTHD1, PRDX5, CFAP44, WFDC6, APOBEC4, CYP4B1, DNAH6, ADGB, TUBA4B, TTLL9, SPEF2, CFAP70, TPPP3, CROCC2, IL5RA, HOATZ,
CFAP300, HYDIN, FAM174A, CABCOCO1, TUBB4B, TSPAN19, SPMIP6, SERPINB11, CFAP61, DNAAF11, CFAP276, CFAP141, IFT140, CACNG6, FAN1, NHLRC4, TMEM255A, MROH9, RP11-339B21.8, CFAP77, MSMB, FOXJ1, DNAI2, DHRS9, TMEM232,
RP5-1132H15.2, ERICH3, CCDC40, DNAH9, WDR49, CETN2, FAM81B, KATNIP, DZIP1L, OR7E128P, RRAD, MAPK15, ARMC3, GSTA2, BPIFB1, TMEM190, VWA3A, GAS2L2, SAXO4, CCDC187, EFHC1, C1orf87, BPIFA1, CFAP91, FRMPD2,
UBXN10, DNAH3, TTLL10, PLEKHS1, RFX3, RP11-708L7.9, CLIC6, NEK11, SRD5A2, RABL2A, FANK1, C11orf97, CFAP57, RIBC1, CCDC170, MORN5, AGR3, DRC3, CAPS, DNAAF1, RFX4, SNCAIP, SPA17, ODAD1, MACIR,
RSPH4A, DYNLRB2, LRRC23, CFAP52, ROPN1L, MLF1, CFAP90, RABL2B, TEX56P, RP11-427P5.3, AMY1C, TOGARAM2, RP11-460I13.6, CFAP184, STOX1, RP1, SLC22A4, RP11-1109M24.13, ALDH3B1, CIMAP3, CCDC17, TEX26, WFDC2, CFAP263
